Gene set: MP_DECREASED_OPTOKINETIC_REFLEX
Species: Mus musculus
Database: MSigDB 2026.2.Mm, Mammalian Phenotype Ontology
Description: decrease in the nystagmus or deviation of the eyes in response to stimulation of the visual system by movement
Exact source: MP:0014645

Members (5):
Ahr Cadps2 Ercc1 Frmd7 Nrl
